Organism: Caenorhabditis elegans
Source: WormEnrichr library GO Biological Process AutoRIF Predicted zscore
Set type: genes predicted for the term from their co-expression with genes already linked to it

Genes (200):
adr-1, afd-1, alg-2, ani-1, asd-1, atm-1, attf-2, bath-9, baz-2, bet-2, bltp-2, bmk-1, brf-1, C04A11.2, C05D9.7, C09E7.4, C17E4.20, C35E7.5, C52B9.8, C56E6.2, cam-1, capg-1, cbp-1, cdc-14, cdc-25.2,
cdh-4, cdk-4, cdl-1, cec-5, cec-8, ced-4, ceh-44, ceh-58, ceh-86, cfz-2, chd-1, chd-3, chd-7, chdp-1, citk-1, citk-2, cnt-2, coh-1, ctr-9, cyk-4, dcap-2, din-1, dpff-1, dpy-21, dpy-22,
dpy-26, dpy-27, ebax-1, EEED8.15, efl-1, efn-4, ekl-4, emb-5, epc-1, epg-7, eya-1, F12F6.1, F13C5.2, F14B4.1, F31A3.5, F33E2.5, F44F1.6, F46H5.4, F48F7.6, F52D10.2, F53B3.5, F53H1.4, F54D5.5, F59E12.9, fbxc-51,
fcd-2, fox-1, gei-4, gei-6, gid-1, ham-3, hcp-6, hel-1, his-72, hlh-2, hmg-1.2, hmp-1, hmr-1, hrpa-1, hst-6, htz-1, igcm-3, inx-2, inx-3, isw-1, jhdm-1, jmjd-2, K04G7.1, kle-2, let-19,
let-418, let-502, let-526, lin-15B, lin-35, lin-65, lin-66, lsd-1, lsy-12, lsy-2, lsy-22, mab-20, mbk-2, mcd-1, mcm-7, mec-8, mes-4, mig-14, mig-38, mix-1, noca-1, nono-1, nrd-1, nrde-3, panl-3,
pap-1, pbrm-1, pcmd-1, phf-10, phf-15, pig-1, pkn-1, pola-1, pqe-1, pqn-21, pqn-41, pqn-80, prp-8, R09F10.3, rad-54.L2, rbr-2, rgs-5, ric-8, rig-4, sax-3, scc-1, scc-3, sdc-1, sdn-1, set-16,
set-2, set-25, sex-1, sftb-1, skr-21, sld-5, smc-3, smk-1, smrd-1, snrp-200, sop-2, sor-1, spat-3, spdl-1, spr-3, spr-5, sur-2, swan-1, swsn-1, swsn-4, swsn-7, swsn-9, sys-1, T09B4.5, T22B7.4,
T23F11.4, T26C12.3, taf-1, taf-3, tag-294, tam-1, ten-1, tol-1, top-1, top-2, tres-1, trr-1, ubc-3, ubr-5, unc-40, unc-84, W05H9.2, wnk-1, xnp-1, Y49A10A.2, zen-4, ZK1053.4, ZK154.5, ZK484.3, ztf-18

Gene list: histone methylation (GO:0016571)
